superpathway of D-myo-inositol (1,4,5)-trisphosphate metabolism
Homo sapiens, HumanCyc, ConsensusPathDB

Genes (20):
BPNT2, IMPA1, IMPA2, INPP1, INPP5A, INPP5B, INPP5D, INPP5F, INPP5J, INPP5K, INPPL1, IPMK, ITPKA, ITPKB, ITPKC, MINPP1, OCRL, PTEN, SYNJ1, SYNJ2
